RIOK1 (RIO kinase 1)
Homo sapiens, KEA3, ARCHS4.coexp library

Content: genes co-expressed with the kinase across public RNA-seq samples

Co-expressed genes (300):
TUBB8P9 DNAJC2 GTF2A2 NOP16 SRSF7 CENPU NOC3L PSMA6 RSL1D1 PCNA LSM12 RFC4 POLR1C NAE1 EXOSC8 NDUFAF2 PDCD5 UBE2N NOLC1 UTP11 NLRP9 GMNN DCAF13 ASF1A GINS2
DNMT1 CCT4 DPM1 TUBB8P10 SNRPB2 RAN DDX18 CKS1B GEMIN5 PSMA4 PA2G4 IWS1 RANBP1 MPHOSPH10 MRPL3 SASS6 PSMC2 WEE2 BOD1 SNRPA1 SF3B6 REC114 UTP4 UTP6 TIPIN
NOL11 CSE1L SSB TMEM14B ABRACL SNRPD1 PSMA2 TUBB7P GTF2F2 PWP1 CCT2 AURKA IL5 POMP EXOSC3 SDAD1 CCT6A PCP4L1 PRPF40A SKA3 GTPBP8 CACYBP GTF3C6 MRPL39 LSM3
COPS3 ZNF840P RFC3 SMC2 SRSF3 PDCD10 DLGAP5 UBE2T MRPL51 CENPN SMC3 MRPS10 RPP40 DPPA3P2 UCHL5 TCP1 DRG1 RBMX2 NUP37 BCL2L10 SSBP1 RRP15 TOMM6 WDR43 ZAR1L
CNBP ESF1 SNRPF SRSF10 SNRPD3 GTPBP4 GPATCH4 SET HSP90AB1 ZWINT EIF3I EIF5B GTSF1 MAD2L1 TUBB8B DTL SNRPC RARS1 SARNP NIFK KIF20B CSTF1 TXNDC17 POLR2H SNRPG
XRCC5 WDR75 NAA15 CTPS1 TIMM23 TIMM10 OOSP2 LSM5 ERCC6L RPL5 VRK1 NDUFAF4 CDC25A CFAP58 TRIM77 NLRP4 NPM1 CEBPZ UBE2L3 SUPT16H TAF4B CDCA2 RSL24D1 CHCHD4 G3BP1
IL4 CDC6 HENMT1 ABCE1 CDK7 MRPL18 EBLN1 PSMD11 THOC2 EIF3E GNL3 EIF3M GAR1 ZNF215 TIMM17A SMN1 LDHB DNAJA1 EIF2S1 AK6 DDX21 MRPL19 MRPL15 PSMB2 WDR12
NOL7 CENPW AUNIP PRDX3 RPF1 CCT8 MCM10 TOMM5 ACTL6A ATP5PB EXOSC9 BMS1 RNF34 SLC25A5 MRPL21 PAICS RPF2 EBNA1BP2 MAGOH SKP2 ZC3H15 NIP7 OGFOD1 RAD51AP1 NLRP13
UCHL3 CDC123 DKC1 EIF3J H2AZ1 HPF1 MTHFD2 ADSL MIS18A PSMB1 EIF4E TRMT10C DPPA5 KPNA7 TIMM8A GGCT ACCSL TUBBP5 PSMA3 SF3A3 EIF4A3P1 SGO1 NUP35 PUM3 MRPL13
CYCS NCAPD2P1 NHP2 PSMG1 SLIRP PSMA5 BCCIP SRP72 ENY2 OSTC HSPD1 TOMM22 CLSPN EIF1AX ACTL8 BRCA2 PSMA1 UTP14A HMMR MPHOSPH6 ILF2 MRPL47 EXOSC7 DCTPP1 NME1
IL3 PNO1 POLR1F PSMB5 HNRNPA1P8 EEF1E1 PAK1IP1 GDF9 TARS1 MTFR2 METAP2 TFAM MAGOHB PTGES3 SRRM1 TUBB8P7 MAK16 MRPS18C BTG4 DPPA3 U2SURP BRIX1 GRPEL1 NOP58 SPDL1
MRPL36 MRTO4 SH2D4A NIF3L1 HELLS ESCO2 EXO1 RPP30 TIMCC RPL26L1 NUDCD1 HSPE1 DDX10 OOEP CCT5 TUBB8 PPA1 PSMD12 CHEK1 CCDC59 DNTTIP2 MRPS17 SYNCRIP RBM8A PSMD14
